microRNA set: Lair1
Species: Mus musculus
Database: miEAA, miRTarBase mature

microRNAs (4):
mmu-miR-466b-3p mmu-miR-466c-3p mmu-miR-466p-3p mmu-miR-496a-3p
